Disease: conjunctival squamous cell carcinoma
Species: Mus musculus
Database: Alliance of Genome Resources disease annotations
Description: A conjunctival cancer characterized by abnormal growth of dysplastic squamous epithelial cells on the surface of the eye that arises from the conjunctiva that has infiltrated beyond the confines of the epithelial basement membrane.
Identifier: DOID:1748
Synonyms: conjunctival epidermoid carcinoma; invasive squamous cell carcinoma of the conjunctiva; ocular surface squamous neoplasia; squamous cell carcinoma of conjunctiva
Parent terms: is a squamous cell carcinoma; is a conjunctival cancer
Evidence codes: IEA electronic annotation

Associated genes (1):
- Adam3 (ADAM metallopeptidase domain 3): implicated via orthology, IEA based on ADAM3A (Hsa)
